# FDR 1 percent set of 332 genes

Organism: Homo sapiens
Source: Enrichr library Enrichr Users Contributed Lists 2020
Set type: gene lists contributed by users
Resource: https://maayanlab.cloud/Enrichr

Genes (292):
KLHL32, TYSND1, ADAM30, IL15RA, ADM, GIN1, CITED4, ZFP36L2, SC5D, BAIAP2L1, CLEC5A, PLCH2, ENAH, GPD1L, CYFIP2, SLC10A4, ADORA1, NKIRAS1, SLC7A11, TRIM58, MAFK, IL1R2, NDRG1, CD209, FAM149A,
CXCL2, P2RX3, KLF7, ZBTB2, SQLE, PAFAH2, CD86, NRP2, PIM1, SNED1, GPBP1L1, IMPA1, SLAMF1, MAPK6, ST6GALNAC2, PLTP, TGM4, PLPPR5, SOWAHC, ANGPTL3, MYCLP1, COL2A1, CLEC11A, NUDT15, PINK1,
LACTB2, GLIS1, TNFRSF11A, NEU2, ST8SIA4, CISH, ABL2, CFD, DESI2, MBP, HMGCR, TTC8, RARRES1, SNX24, ITM2C, KRCC1, NINJ1, ARHGAP10, GUSB, PHYH, LCK, CHST15, HAUS4, ST6GAL2, GCSH,
LZTS3, IL1B, CFP, RAB3B, HK2, NPM1, LTA, GRHL3, CD33, SLC2A6, SERPINB10, PMAIP1, BMF, TMEM140, MARCKS, IFRD2, FDPS, PDE4B, EPHX4, TBC1D14, MAPKAPK2, HSD3B1, FGD5, STRIP1, NBEAL1,
OLFML3, CXCR1, TLR5, CD68, HMGCS2, CD300LB, FBP1, ARG1, NOXO1, CFL1, CCL24, CASP9, TM4SF19, CYP51A1, FRMD3, FCRLB, RAB11FIP5, CAVIN1, CXCL1, ITPR1, PAOX, ETV3, TMEM120A, MGST3, RFTN2,
GPR132, PTN, MSMO1, HHEX, DOT1L, INSRR, CEP83, OTULIN, MTFR1L, PDCD2, MUSTN1, GCLC, S100A8, SRGAP2, AGPAT1, NPR1, TRAF3IP2, MR1, NEFM, HSD3B2, B3GALT2, AREG, CDH23, BACH2, LIMS1,
AADACL3, CBR3, MILR1, MMP27, PCMTD1, AHCTF1, ENTPD3, HSD17B14, FOSL2, PGLYRP4, SPG11, TMSB10, HADHB, SAT1, ATF3, MB21D2, ERLIN2, CTSO, SLC27A6, HILPDA, PPM1J, GRAMD1C, FDFT1, ABCG4, CMTM7,
ANKRD22, PIK3IP1, ITGB6, ABCA4, S100A11, PDZK1, ARHGDIB, RAC1, MOB3C, THRSP, CLIC4, MCCC2, AHRR, C2CD4A, GALM, TM6SF1, CKS1B, TMEM35B, S1PR1, CDH24, SDC4, CD22, DESI1, DCXR, CREB3L4,
BTD, TPM3, MGST2, ALOX5AP, STARD4, INPP5D, PNP, SMPDL3A, VCAN, RND3, VWA5B1, CYP4X1, SLC45A1, OSGIN2, TMEM106B, SLC39A10, ITGA4, LGR6, FADS2, ADD2, UAP1, PDZK1IP1, BTBD17, IL19, GPR27,
KDR, MBOAT2, SRXN1, NR0B1, EEPD1, PDZK1P1, ATP6V0A4, LIMA1, PLK3, DRC12, SIGLEC6, PLA2G2D, DYRK1B, BFAR, GRB2, ARL4C, RAB29, IL1A, KCNJ9, CHIT1, LRP8, NUPR2, EDNRA, ADGRA3, CSF1,
SUSD3, SERINC2, TRIM46, RPL35A, ARHGAP25, NAAA, ETV5, ZNF213, PRNP, CYP7A1, KCNAB2, THBS3, ENTPD4, TSPAN12, CCDC85A, PON1, MYCL, MCTP1, DPP7, GCH1, NBR1, SUGCT, TXNRD3, EVI2B, BAIAP3,
CKMT2, DDIT4L, PPBP, ARHGEF3, PGM2, CXCL3, KLHL27, NAALADL2, CD84, ENPP1, PTPN20, BIN1, PYCARD, SLC23A3, ZC3H12A, ISG15, EVI2A
